# regulation of glycogen catabolic process

Organism: Mus musculus
Source: Gene Ontology annotations
Aspect: biological process
Evidence codes: IEA electronic annotation; IMP mutant phenotype; ISO sequence orthology

Any process that modulates the frequency, rate or extent of the chemical reactions and pathways resulting in the breakdown of glycogen.

Genes annotated directly (3):
- Pomc (pro-opiomelanocortin-alpha): acts upstream of or within, IMP (regulates glycogen metabolic process) PMID:21184805
- Ppp1r3b (protein phosphatase 1, regulatory subunit 3B): involved in, IEA; ISO
- Ppp1ca (protein phosphatase 1 catalytic subunit alpha): involved in, ISO; IEA

Genes annotated directly: involved in, ISO (4):
- Ppp1r3c (protein phosphatase 1, regulatory subunit 3C)
- Ppp1cb (protein phosphatase 1 catalytic subunit beta)
- Ppp1r3e (protein phosphatase 1, regulatory subunit 3E)
- Ppp1r3d (protein phosphatase 1, regulatory subunit 3D)

Further genes annotated to more specific terms (8):
Phkb, Ins2, Phkg2, Adra1b, Phka1, Adcy10, Hmgb1, Ins1

Identifier: GO:0005981
Synonyms: regulation of glycogen breakdown; regulation of glycogen catabolism; regulation of glycogen degradation; regulation of glycogenolysis
Parent terms: is a regulation of carbohydrate catabolic process; is a regulation of glycogen metabolic process
Regulates: regulates glycogen catabolic process
Child terms with annotated genes: negative regulation of glycogen catabolic process (4); positive regulation of glycogen catabolic process (6)
